AURKAIP1 (aurora kinase A interacting protein 1)
Homo sapiens, TFLink, small- and large-scale evidence

Targets (5):
- RSF1 (remodeling and spacing factor 1)
- GREB1 (growth regulating estrogen receptor binding 1)
- NFKB2 (nuclear factor kappa B subunit 2)
- TFF1 (trefoil factor 1)
- AHR (aryl hydrocarbon receptor)
